# UGUAUGU

Organism: Rattus norvegicus
Source: miEAA, miRBase Seed family mature

microRNAs (1):
- rno-miR-297
